taste receptor activity
Homo sapiens, Harmonizome dataset GO Molecular Function Annotations 2025

Combining with soluble compounds to initiate a change in cell activity. These receptors are responsible for the sense of taste. (Gene Ontology, GO_0008527)

Link: http://amigo.geneontology.org/amigo/term/GO:0008527
Set type: molecular function
Association: gene-molecular function associations from curated gene annotations
Measurement: association by literature curation

Genes (30):
- FFAR4 (free fatty acid receptor 4)
- PKD1L3 (polycystin 1 like 3, transient receptor potential channel interacting)
- PKD2L1 (polycystin 2 like 1, transient receptor potential cation channel)
- TAS1R1 (taste 1 receptor member 1)
- TAS1R2 (taste 1 receptor member 2)
- TAS1R3 (taste 1 receptor member 3)
- TAS2R1 (taste 2 receptor member 1)
- TAS2R10 (taste 2 receptor member 10)
- TAS2R13 (taste 2 receptor member 13)
- TAS2R14 (taste 2 receptor member 14)
- TAS2R16 (taste 2 receptor member 16)
- TAS2R19 (taste 2 receptor member 19)
- TAS2R3 (taste 2 receptor member 3)
- TAS2R30 (taste 2 receptor member 30)
- TAS2R31 (taste 2 receptor member 31)
- TAS2R38 (taste 2 receptor member 38)
- TAS2R39 (taste 2 receptor member 39)
- TAS2R4 (taste 2 receptor member 4)
- TAS2R40 (taste 2 receptor member 40)
- TAS2R41 (taste 2 receptor member 41)
- TAS2R42 (taste 2 receptor member 42)
- TAS2R43 (taste 2 receptor member 43)
- TAS2R45 (taste 2 receptor member 45)
- TAS2R46 (taste 2 receptor member 46)
- TAS2R5 (taste 2 receptor member 5)
- TAS2R50 (taste 2 receptor member 50)
- TAS2R60 (taste 2 receptor member 60)
- TAS2R7 (taste 2 receptor member 7)
- TAS2R8 (taste 2 receptor member 8)
- TAS2R9 (taste 2 receptor member 9)
